Organism: Homo sapiens
Source: Gene Ontology annotations
Aspect: biological process
Evidence codes: IEP expression pattern

Genes annotated directly (3):
- EFEMP1 (EGF-like fibulin extracellular matrix protein 1): involved in, IEP PMID:25406291
- FBN1 (fibrillin 1): involved in, IEP PMID:25406291
- MFAP2 (microfibril associated protein 2): involved in, IEP PMID:25406291

GO term: post-embryonic eye morphogenesis
The process, occurring after embryonic development, by which the anatomical structures of the eye are generated and organized. The eye is the organ of sight.
Identifier: GO:0048050
Parent terms: is a eye morphogenesis
